# acylglycerol transport

Organism: Arabidopsis thaliana
Source: Gene Ontology annotations
Aspect: biological process
Evidence codes: IEA electronic annotation; IMP mutant phenotype

The directed movement of an acylglycerol into, out of or within a cell, or between cells, by means of some agent such as a transporter or pore. An acylglycerol is any mono-, di- or triester of glycerol with (one or more) fatty acids.

Genes annotated directly (2):
- AT2G44640 (TRIGALACTOSYLDIACYLGLYCEROL-like protein): involved in, IEA
- PDE320 (pigment defective 320): acts upstream of or within, IMP PMID:18689504 | involved in, IEA

Further genes annotated to more specific terms (1):
ABCA9

Identifier: GO:0034196
Synonyms: glyceride transport
Parent terms: is a lipid transport
Child terms with annotated genes: triglyceride transport (1)
